microRNA set: phosphatidylinositol acyl-chain remodeling (GO:0036149)
Species: Homo sapiens
Database: miEAA, GO Annotations indirect mature

microRNAs (178):
hsa-let-7a-2-3p, hsa-let-7b-5p, hsa-let-7e-3p, hsa-let-7g-3p, hsa-miR-106b-5p, hsa-miR-1199-5p, hsa-miR-1200, hsa-miR-1225-3p, hsa-miR-122b-3p, hsa-miR-1233-3p, hsa-miR-124-3p, hsa-miR-1260a, hsa-miR-1260b, hsa-miR-1288-5p, hsa-miR-1297, hsa-miR-130a-3p, hsa-miR-130b-3p, hsa-miR-1322, hsa-miR-142-5p, hsa-miR-1468-3p, hsa-miR-154-5p, hsa-miR-155-5p, hsa-miR-15b-5p, hsa-miR-16-5p, hsa-miR-17-5p,
hsa-miR-181a-5p, hsa-miR-181b-5p, hsa-miR-181c-5p, hsa-miR-181d-5p, hsa-miR-186-5p, hsa-miR-188-3p, hsa-miR-192-5p, hsa-miR-193b-3p, hsa-miR-19a-3p, hsa-miR-19b-3p, hsa-miR-203a-3p, hsa-miR-20a-5p, hsa-miR-20b-5p, hsa-miR-21-3p, hsa-miR-21-5p, hsa-miR-218-5p, hsa-miR-26a-5p, hsa-miR-26b-5p, hsa-miR-301a-3p, hsa-miR-301b-3p, hsa-miR-302a-3p, hsa-miR-302b-3p, hsa-miR-302b-5p, hsa-miR-302c-3p, hsa-miR-302c-5p,
hsa-miR-302d-3p, hsa-miR-302d-5p, hsa-miR-302e, hsa-miR-30a-5p, hsa-miR-30b-5p, hsa-miR-30c-5p, hsa-miR-30d-5p, hsa-miR-30e-5p, hsa-miR-3133, hsa-miR-3149, hsa-miR-3156-3p, hsa-miR-3177-5p, hsa-miR-3190-3p, hsa-miR-3202, hsa-miR-331-5p, hsa-miR-340-5p, hsa-miR-345-5p, hsa-miR-3606-3p, hsa-miR-3613-3p, hsa-miR-3665, hsa-miR-3666, hsa-miR-3689a-5p, hsa-miR-3689b-5p, hsa-miR-3689e, hsa-miR-3689f,
hsa-miR-372-3p, hsa-miR-373-3p, hsa-miR-375-3p, hsa-miR-378a-5p, hsa-miR-383-5p, hsa-miR-3908, hsa-miR-3911, hsa-miR-3919, hsa-miR-3934-5p, hsa-miR-3942-5p, hsa-miR-4256, hsa-miR-4262, hsa-miR-4272, hsa-miR-4282, hsa-miR-4295, hsa-miR-4324, hsa-miR-4446-5p, hsa-miR-4455, hsa-miR-4465, hsa-miR-4474-3p, hsa-miR-4495, hsa-miR-4501, hsa-miR-4503, hsa-miR-4533, hsa-miR-454-3p,
hsa-miR-4649-3p, hsa-miR-4663, hsa-miR-4678, hsa-miR-4703-5p, hsa-miR-4720-3p, hsa-miR-4736, hsa-miR-4756-3p, hsa-miR-4760-3p, hsa-miR-4762-3p, hsa-miR-4766-3p, hsa-miR-4772-5p, hsa-miR-4775, hsa-miR-4794, hsa-miR-4804-3p, hsa-miR-484, hsa-miR-488-3p, hsa-miR-5008-5p, hsa-miR-5089-5p, hsa-miR-513a-3p, hsa-miR-513c-3p, hsa-miR-513c-5p, hsa-miR-514a-3p, hsa-miR-514b-3p, hsa-miR-514b-5p, hsa-miR-519a-3p,
hsa-miR-519b-3p, hsa-miR-519c-3p, hsa-miR-519d-3p, hsa-miR-520a-3p, hsa-miR-520b-3p, hsa-miR-520c-3p, hsa-miR-520d-3p, hsa-miR-520e-3p, hsa-miR-541-3p, hsa-miR-544b, hsa-miR-548aj-5p, hsa-miR-548aw, hsa-miR-548f-5p, hsa-miR-548g-5p, hsa-miR-548v, hsa-miR-548x-5p, hsa-miR-552-3p, hsa-miR-5586-3p, hsa-miR-5590-3p, hsa-miR-568, hsa-miR-5680, hsa-miR-5683, hsa-miR-5690, hsa-miR-5692a, hsa-miR-600,
hsa-miR-6089, hsa-miR-615-3p, hsa-miR-642a-3p, hsa-miR-642b-3p, hsa-miR-6507-5p, hsa-miR-651-5p, hsa-miR-6515-3p, hsa-miR-654-5p, hsa-miR-664a-5p, hsa-miR-6721-5p, hsa-miR-6741-3p, hsa-miR-6751-3p, hsa-miR-676-5p, hsa-miR-6760-5p, hsa-miR-6792-5p, hsa-miR-6833-5p, hsa-miR-6835-3p, hsa-miR-6871-5p, hsa-miR-6878-5p, hsa-miR-6885-3p, hsa-miR-7151-3p, hsa-miR-7515, hsa-miR-8076, hsa-miR-892b, hsa-miR-892c-5p,
hsa-miR-92a-3p, hsa-miR-93-5p, hsa-miR-95-5p
